Gene list: MP:0011086 postnatal lethality, incomplete penetrance
Species: Mus musculus
Database: Enrichr library MGI Mammalian Phenotype 2017
Set type: genes associated with a phenotype

Genes (563):
Abca1, Abl1, Acadm, Ace, Ackr3, Actl6b, Acvr2b, Adam12, Adam17, Adam19, Adamts1, Adcy3, Adcyap1, Adcyap1r1, Aff1, Agpat2, Agt, Ahi1, Ahr, Akap6, Akna, Akt1, Aldh1a2, Alk, Ank1,
Ap1m2, Ap3d1, Apaf1, Apc, Hap1, Aprt, Araf, Por, Asxl1, Asxl2, Atf2, Atf4, Atf5, Atn1, Atp6v0a4, Atp7a, Atp7b, B4galt1, Bace1, Basp1, Bcl2, Bcl6, Bdkrb2, Bdnf, Bicd2,
Bmi1, Bmp4, Braf, Brca2, Brd2, Brd4, Brinp1, Bscl2, Bsg, Cacna1b, Cacna2d2, Canx, Cap2, Capn5, Carm1, Casp9, Cbfa2t2, Cbs, Cbx3, Cby1, Ccnd1, Cdk4, Cdkn1c, Cdo1, Cdon,
Cebpa, Cebpb, Celf1, Cfc1, Cftr, Chd2, Chd7, Chrna3, Chst14, Cic, Clcn7, Cnga2, Cnpy3, Cnr1, Col10a1, Col17a1, Col19a1, Col1a1, Col2a1, Col3a1, Col4a1, Col5a2, Cpeb2, Cpeb4, Crebbp,
Crkl, Csf1, Csf2, Csrp3, Ctbp1, Ctcf, CTSV, Cux1, Cyp11b1, Cyp7a1, Dab1, Dcx, Dlg4, Dll3, Dmbx1, Dmtf1, Dnaaf2, Dnajc6, Dnm3os, Dnmt3b, Dpp9, Dppa4, Drc4, Drd1, Dscam,
Dscaml1, Dsg3, Dvl3, Dyrk1a, E2f3, E2f4, Ebf2, Ebp, Edn2, Edn3, Ednrb, Egfr, Egr2, Egr3, Ehd1, Ehmt1, Eif2ak3, Eif2ak4, Elf3, En1, Ep300, Epas1, Ercc1, Eri1, Errfi1,
Esrrg, Ets1, Etv5, Ezr, F2rl1, F9, Fam20a, Fam20c, Fbln1, Fbxl12, Fbxo41, Fgf3, Fgf8, Fgf9, Fgfr3, Fgg, Fign, Flna, Flnb, Flrt2, Flrt3, Foxb1, Foxj1, Foxl1, Foxl2,
Foxn1, Foxn4, Fshr, Fto, Fus, Fut8, Gab1, Gabbr1, Gabra1, Gabra2, Galc, Gap43, Gas1, Gata1, Gata2, Gcgr, Gdf6, Ghr, Gigyf2, Gja1, Gldc, Glg1, Gli2, Glra1, Glrb,
Gnai2, Gnal, Gnao1, Gnas, Gnb5, Gpc3, Gpd2, Gpi1, Gpr4, Gprc5b, Gria2, Grin1, Hba, Hbb, Hbegf, Hcn2, Hdac2, Heg1, Hells, Helt, Herc2, Hes7, Hesx1, Hey2, Hip1,
Hmox1, Hmx3, Hopx, Hoxa1, Hoxa5, Hoxb1, Hoxb2, Hoxc13, Hoxc4, Hoxc8, Hoxd3, Hp, Hs6st1, Hsd11b2, Hsd17b4, Hsf2, Htr2b, Htr2c, Hyal2, Id4, Ifitm5, Ift88, Igf1, Igf2bp1, Igf2r,
Ikbkg, Ikzf1, Il6st, Inhbb, Inka1, Rif1, Intu, Itga8, Itgb1bp1, Itgb3, Itpr1, Jade1, Jag2, Jam3, Kat2a, Kat6b, Kcmf1, Kcna1, Elk3, Kcnj1, Kcnn2, Kcnq2, Kif26a, Kifap3, Kirrel1,
Kit, Kitl, Klf1, Klf3, Kmt2e, Krt14, Krt16, Krt4, Lama2, Lats1, Lbr, Ldb3, Lefty1, Lefty2, Lep, Lfng, Lgi4, Lgr4, Lif, Llgl2, Lman1, Lmo7, Lmod2, Lpar1, Lpin1,
Lrp5, Lrp6, Lrpap1, Ltbp4, Maf, Magel2, Magoh, Maml1, Map1b, Mark2, Mbnl2, Mboat7, Mc2r, Mcm4, Mdfi, Mef2a, Meg3, Meox2, Mest, Mfsd2a, Mgrn1, Mir124a-1, Mir126a, Mir205, Mir92-1,
Mmp14, Mmut, Mnt, Mgat2, Mycn, Myh10, Myh11, Myo5a, Neb, Nek1, Nek7, Neurod1, Neurod4, Nexn, Nfat5, Nfe2, Nfia, Nfib, Ngf, Nkx2-3, Nme1, Nos3, Npas3, Nppc, Npr2,
Npr3, Nr1d1, Nr2f2, Nr5a1, Nrdc, Nrk, Nrp1, Nrp2, Nrxn3, Nsdhl, Ntf3, Ntrk1, Oca2, Onecut1, Otx1, Otx2, Ovol1, Pax2, Pax5, Pax6, Pax7, Pax9, Pcsk1, Pde4d, Pdgfa,
Pdgfra, Pdgfrb, Pdlim7, Peg3, Pepd, PERL, Phf13, Phf2, Phip, Picalm, Pik3ca, Pik3r1, Pitx2, Pkd1l1, Plac1, Plagl1, Plagl2, Plcb4, Plppr4, Polr2a, Pomgnt1, Pon3, Postn, Pparg, Ppargc1a,
Ppargc1b, Ppia, Ppib, Ppm1k, Ppp1r13l, Prdm1, Prkaca, Prkch, Pkd2, Prkdc, Prmt3, Prokr2, Prop1, Prox1, Prss8, Psen1, Psip1, Ptgs2, Ptpn2, Ptpn9, Ptprs, Pts, Pura, Qki, Rabgef1,
Rad9b, Rai1, Rassf9, Rb1, Rbl1, Recql4, Reln, REN, Rere, Ret, Rhbdf1, Rims1, Rnd3, Rock1, Rora, Rpl27a, Rps27l, Runx1, Runx1t1, Runx2, Runx3, Rxra, S1pr2, Sall4, Sbf1,
Scg5, Scn5a, Scn8a, Scn9a, Scnn1g, Sdccag8, Selenop, Sema3a, Serp1, Serpinc1, Sgpp1, Shank2, Shh, Shisa2, Shox2, Sirt1, Slc11a2, Slc12a2, Slc20a1, Slc26a3, Slc30a4, Slc35c1, Slc39a4, Slc4a1, Slc4a2,
Slc52a3, Slc6a4, Slc7a10, Slc9a1, Slitrk1, Smarca4, Smarcad1, Smc3, Smpd3, Smtn, Snap25, Snap91, Snrpn, Snx5, Sorbs2, Sox10, Sox18, Sox2, Sox3, Sp4, Spi1, Spry1, Spry2, Spry4, Spta1,
Sptb, Src, Srebf1, Star, Stat3, Stk36, Strbp, Sulf2, Sumf1, Surf1, Syne1, Tab2, Tbp, Tbx3, Tbx5, Tcf12, Tcf3, Tex19.1, Tfcp2l1, Tgfb1, Tia1, Tial1, Tk1, Tmem67, Tmprss6,
Tmtc3, Tnfaip3, Tnfrsf11b, Tnks2, Tph2, Traf2, Traf6, Trip13, Trp53, Trp73, Trpm6, Tsc1, Ttc8, Tut4, Twist2, Ube2j1, Ube3a, Ubr3, Ulk4, Upk2, Usf2, Usp1, Vamp8, Wdr1, Wwtr1,
Xrcc5, Ywhaz, Zeb1, Zfhx3, Zfp148, Zfp385a, Zfp423, Zfp57, Zfp950, Zfx, Zic1, Zic3, Zic4
